Organism: Mus musculus
Source: miEAA, GO Annotations indirect mature

microRNAs (6):
- mmu-miR-1929-5p
- mmu-miR-377-3p
- mmu-miR-15a-5p
- mmu-miR-136-5p
- mmu-miR-181b-5p
- mmu-miR-324-3p

microRNA set: 6-phosphofructo-2-kinase activity (GO:0003873)
